Organism: Sus scrofa
Source: Gene Ontology annotations
Aspect: molecular function
Evidence codes: IEA electronic annotation

Genes annotated directly (3):
- ABCA4 (ATP binding cassette subfamily A member 4): enables, IEA
- ADH4 (alcohol dehydrogenase 4 (class II), pi polypeptide): enables, IEA
- CYP2W1 (cytochrome P450 family 2 subfamily W member 1): enables, IEA

GO term: all-trans retinal binding
Binding to all-trans retinal, a compound that plays an important role in the visual process in most vertebrates. All-trans retinal (trans r., visual yellow) results from the bleaching of rhodopsin by light, in which the 11-cis form is converted to the all-trans form. Retinal is one of the forms of vitamin A.
Identifier: GO:0005503
Synonyms: all-trans retinaldehyde binding; trans retinal binding; visual yellow binding
Parent terms: is a retinal binding
